Organism: Mus musculus
Source: Mouse Genome Informatics, Mammalian Phenotype annotations of single-gene genotypes

Genes whose perturbation gives this phenotype (29):
- Adamts12 (ADAM metallopeptidase with thrombospondin type 1 motif 12): Adamts12<tm1Agno>/Adamts12<tm1Agno> PMID:20208563
- Adgrl4 (adhesion G protein-coupled receptor L4): Adgrl4<tm1Adbg>/Adgrl4<tm1Adbg> PMID:34347079
- Aggf1 (angiogenic factor with G patch and FHA domains 1): Aggf1<Gt(PT036)Byg>/Aggf1<+> PMID:27522498; Aggf1<tm1Qkw>/Aggf1<+> PMID:27522498
- Anxa1 (annexin A1): Anxa1<tm1Rjf>/Anxa1<tm1Rjf> PMID:19805119
- Arhgap18 (Rho GTPase activating protein 18): Arhgap18<tm1a(KOMP)Wtsi>/Arhgap18<tm1a(KOMP)Wtsi> PMID:25425145
- Arhgef4 (Rho guanine nucleotide exchange factor 4): Arhgef4<tm1Taki>/Arhgef4<tm1Taki> PMID:19897489
- Cav2 (caveolin 2): Cav2<tm1(KOMP)Mbp>/Cav2<tm1(KOMP)Mbp> PMID:25269481
- Ccm2l (cerebral cavernous malformation 2-like): Ccm2l<tm1Mlkn>/Ccm2l<tm1Mlkn> PMID:22898778
- Cd82 (CD82 antigen): Cd82<tm1.1Xaz>/Cd82<tm1.1Xaz> PMID:25149363
- Dock4 (dedicator of cytokinesis 4): Dock4<tm1(NCOM)Mfgc>/Dock4<+> PMID:26129894
- Esm1 (endothelial cell-specific molecule 1): Esm1<tm1.1Rha>/Esm1<tm1.1Rha> PMID:25057127
- Fkbpl (FK506 binding protein-like): Fkbpl<tm1(KOMP)Wtsi>/Fkbpl<+> PMID:25767277; Fkbpl<tm1.1(KOMP)Wtsi>/Fkbpl<+> PMID:25767277
- Gpr4 (G protein-coupled receptor 4): Gpr4<tm1Mglg>/Gpr4<tm1Mglg> PMID:22045552
- H2ax (H2A.X variant histone): H2ax<tm1Nus>/H2ax<tm1Nus> PMID:19377486
- Idh2 (isocitrate dehydrogenase 2 (NADP+), mitochondrial): Idh2<tm1Jwpk>/Idh2<tm1Jwpk> PMID:24240089
- Ifngr1 (interferon gamma receptor 1): Ifngr1<tm1Agt>/Ifngr1<tm1Agt> PMID:10894167
- Il12rb2 (interleukin 12 receptor, beta 2): Il12rb2<tm1Jm>/Il12rb2<tm1Jm> PMID:17360466
- Il1a (interleukin 1 alpha): Il1a<tm1Yiw>/Il1a<tm1Yiw> PMID:12598651
- Il1b (interleukin 1 beta): Il1b<tm1Lvp>/Il1b<tm1Lvp> PMID:12598651
- Itgb3 (integrin beta 3): Itgb3<tm1Hyn>/Itgb3<tm1Hyn> PMID:11786903
- Jcad (junctional cadherin 5 associated): Jcad<tm1Kih>/Jcad<tm1Kih> PMID:28705794
- Mmrn2 (multimerin 2): Mmrn2<tm1Monm>/Mmrn2<tm1Monm> PMID:31422156
- Myct1 (myc target 1): Myct1<em1Choi>/Myct1<em1Choi> PMID:33658356
- Peak1 (pseudopodium-enriched atypical kinase 1): Peak1<tm1.2Itl>/Peak1<tm1.2Itl> PMID:29872538
- Pld1 (phospholipase D1): Pld1<tm1.1Mafr>/Pld1<tm1.1Mafr> PMID:23131846
- Rhoj (ras homolog family member J): Rhoj<tm1.2Auem>/Rhoj<tm1.2Auem> PMID:24434213
- Rras (RAS oncogene related): Rras<Gt(OST24882)Lex>/Rras<Gt(OST24882)Lex> PMID:16286923
- S1pr2 (sphingosine-1-phosphate receptor 2): S1pr2<tm1Ytak>/S1pr2<tm1Ytak> PMID:20068174
- Stard13 (StAR related lipid transfer domain containing 13): Stard13<tm1a(KOMP)Wtsi>/Stard13<tm1a(KOMP)Wtsi> PMID:20208559

Phenotype: abnormal tumor vascularization
aberrant process of blood vessel formation and the subsequent remodeling process within and/or around tumors
Identifier: MP:0010144
Synonyms: abnormal tumor angiogenesis; abnormal tumour angiogenesis; abnormal tumour vascularization
Parent terms: is a abnormal angiogenesis; is a abnormal tumor vascular morphology
